GO term: cytidine transmembrane transporter activity
Species: Saccharomyces cerevisiae S288C
Database: Gene Ontology annotations
Description: Enables the transfer of cytidine, cytosine riboside, from one side of a membrane to the other.
Identifier: GO:0015212
Parent terms: is a pyrimidine nucleoside transmembrane transporter activity
Aspect: molecular function
Evidence codes: IDA direct assay; IMP mutant phenotype

Genes annotated directly (1):
- FCY2 (purine-cytosine permease): enables, IDA PMID:10501935; IMP PMID:10501935
